Organism: Mus musculus (genes given as human orthologs)
Source: Harmonizome dataset MPO Gene-Phenotype Associations
Set type: phenotype
Association: gene-phenotype associations from phenotyping studies of knockout mice
Measurement: association by various assays depending on phenotype

Genes (18):
- BACH2 (BACH transcriptional regulator 2)
- CXCR2 (C-X-C motif chemokine receptor 2)
- CYBC1 (cytochrome b-245 chaperone 1)
- DCK (deoxycytidine kinase)
- FBXO7 (F-box protein 7)
- GCLC (glutamate-cysteine ligase catalytic subunit)
- KAZN (kazrin, periplakin interacting protein)
- LAIR1 (leukocyte associated immunoglobulin like receptor 1)
- NFKBIA (NFKB inhibitor alpha)
- PTPN22 (protein tyrosine phosphatase non-receptor type 22)
- RASGRP1 (RAS guanyl releasing protein 1)
- RBBP7 (RB binding protein 7, chromatin remodeling factor)
- SETMAR (SET and mariner transposase domain methyltransferase)
- SYK (spleen associated tyrosine kinase)
- SYTL1 (synaptotagmin like 1)
- UNC93B1 (unc-93B1 regulator of TLR signaling)
- WDTC1 (WD and tetratricopeptide repeats 1)
- ZNF335 (zinc finger protein 335)

Gene list: abnormal cd4-positive, alpha-beta memory t cell number
anomaly in the number of CD4-positive, alpha-beta long-lived T cells with the phenotype CD45RO-positive and CD127-positive, or also described as being CD25-negative, CD44-high, and CD122- high (Mammalian Phenotype Ontology, MP_0012769)
Link: http://www.informatics.jax.org/searches/Phat.cgi?id=MP:0012769
